Relations of Homo sapiens HOMEZ in curated interaction databases, through Pathway Commons

HOMEZ interacts with ACTR10 (BioGRID) [PMID 32296183]; AEN (IntAct/BioGRID) [PMID 25416956, 32296183]; ANKRD11 (BioGRID) [PMID 32296183]; ANKRD2 (BioGRID) [PMID 32296183]; ARHGAP9 (BioGRID) [PMID 32296183]; ASB6 (BioGRID) [PMID 32296183]; AXIN1 (BioGRID) [PMID 26871637]; BIVM (BioGRID) [PMID 32296183]; BYSL (BioGRID) [PMID 32296183]; C2orf42 (BioGRID) [PMID 32296183]; CBX8 (BioGRID) [PMID 32296183]; CCDC13 (BioGRID) [PMID 32296183]; CCDC187 (BioGRID) [PMID 32296183]; CCHCR1 (BioGRID) [PMID 32296183]; CCNK (BioGRID) [PMID 32296183]; CDC7 (BioGRID) [PMID 32296183]; CENPS (IntAct/BioGRID) [PMID 25416956, 32296183]; CFAP206 (BioGRID) [PMID 32296183]; CPEB4 (BioGRID) [PMID 33961781]; CTNNA3 (BioGRID) [PMID 32296183]; DEF6 (IntAct/BioGRID) [PMID 25416956, 26186194, 28514442, 32296183, 33961781]; DGCR6 (BioGRID) [PMID 24722188]; DHX16 (BioGRID) [PMID 32296183]; DNTTIP1 (IntAct/BioGRID) [PMID 25416956, 32296183]; DVL3 (BioGRID) [PMID 23718855].
HOMEZ interacts with EBF1 (IntAct/BioGRID) [PMID 25416956, 32296183]; EIF4E2 (IntAct/BioGRID) [PMID 25416956]; ELOA (IntAct/BioGRID) [PMID 25416956, 32296183]; ENKD1 (BioGRID) [PMID 32296183]; FAM90A1 (BioGRID) [PMID 32296183]; FARS2 (BioGRID) [PMID 32296183]; FEV (IntAct/BioGRID) [PMID 35140242]; GAS8 (BioGRID) [PMID 32296183]; GFAP (BioGRID) [PMID 32296183]; GPANK1 (BioGRID) [PMID 32296183]; GRB2 (IntAct/BioGRID) [PMID 25416956]; GTF2IRD1 (IntAct) [PMID 26275350]; H3-3A (BioGRID) [PMID 36089195]; H3-3B (BioGRID) [PMID 36089195]; H4C1 (BioGRID) [PMID 30804502]; H4C11 (BioGRID) [PMID 30804502]; H4C12 (BioGRID) [PMID 30804502]; H4C13 (BioGRID) [PMID 30804502]; H4C14 (BioGRID) [PMID 30804502]; H4C15 (BioGRID) [PMID 30804502]; H4C16 (BioGRID) [PMID 30804502]; H4C2 (BioGRID) [PMID 30804502]; H4C3 (BioGRID) [PMID 30804502]; H4C4 (BioGRID) [PMID 30804502]; H4C5 (BioGRID) [PMID 30804502].
HOMEZ interacts with H4C6 (BioGRID) [PMID 30804502]; H4C8 (BioGRID) [PMID 30804502]; H4C9 (BioGRID) [PMID 30804502]; HOXC8 (HPRD) [PMID 12925734]; HSF2BP (BioGRID) [PMID 32296183]; IL16 (BioGRID) [PMID 32296183]; INO80B (BioGRID) [PMID 32296183]; JAKMIP2 (BioGRID) [PMID 32296183]; KCNQ1 (BioGRID) [PMID 33961781]; KIFC3 (BioGRID) [PMID 32296183]; KPNA2 (IntAct/BioGRID) [PMID 25416956]; LENG1 (BioGRID) [PMID 32296183]; LGALS4 (BioGRID) [PMID 32296183]; LHX2 (IntAct/BioGRID) [PMID 35140242]; LMO1 (BioGRID) [PMID 32296183]; LMO3 (BioGRID) [PMID 32296183]; LNX1 (IntAct/BioGRID) [PMID 25416956, 29892012, 32296183]; LRRC7 (BioGRID) [PMID 25416956, 32296183]; LSM4 (BioGRID) [PMID 32296183]; MAD2L1BP (IntAct/BioGRID) [PMID 25416956, 32296183]; MAFG (BioGRID) [PMID 32296183]; MAPK1 (BioGRID) [PMID 32296183]; MED18 (IntAct/BioGRID) [PMID 25416956, 31515488, 32296183]; MORF4L2 (BioGRID) [PMID 32296183]; MOS (BioGRID) [PMID 32296183].
HOMEZ interacts with MRPL11 (IntAct/BioGRID) [PMID 25416956, 32296183]; NCK1 (BioGRID) [PMID 26871637]; NCK2 (IntAct/BioGRID) [PMID 25416956, 32296183]; NEIL2 (BioGRID) [PMID 32296183]; NEK6 (BioGRID) [PMID 32296183]; NFIC (IntAct/BioGRID) [PMID 35140242]; NXF1 (BioGRID) [PMID 32296183]; OSGIN1 (BioGRID) [PMID 32296183]; PARVG (BioGRID) [PMID 32296183]; PAX6 (IntAct/BioGRID) [PMID 35140242]; PAX9 (IntAct/BioGRID) [PMID 35140242]; PHF1 (BioGRID) [PMID 32296183]; PHF19 (BioGRID) [PMID 32296183]; PIBF1 (BioGRID) [PMID 32296183]; PIN1 (IntAct/BioGRID) [PMID 25416956, 32296183]; PLEKHA7 (BioGRID) [PMID 32296183]; POLDIP3 (BioGRID) [PMID 32296183]; PPP1CA (IntAct/BioGRID) [PMID 26186194, 28514442, 33961781]; PRKAA1 (IntAct/BioGRID) [PMID 25416956]; PRKAA2 (IntAct/BioGRID) [PMID 25416956, 32296183]; PRPF18 (BioGRID) [PMID 32296183]; PSMA1 (BioGRID) [PMID 32296183]; RASL10A (BioGRID) [PMID 32296183]; RBM39 (IntAct/BioGRID) [PMID 25416956]; RNF8 (IntAct/BioGRID) [PMID 25416956, 32296183].
HOMEZ interacts with RPGR (IntAct/BioGRID) [PMID 26871637]; RPL9 (IntAct/BioGRID) [PMID 25416956, 32296183]; RPL9P7 (IntAct/BioGRID) [PMID 25416956, 32296183]; RPL9P8 (IntAct/BioGRID) [PMID 25416956, 32296183]; RPP25 (BioGRID) [PMID 32296183]; RPS25 (BioGRID) [PMID 32296183]; SCNM1 (BioGRID) [PMID 32296183]; SDCBP (IntAct/BioGRID) [PMID 25416956, 32296183]; SEC23A (BioGRID) [PMID 32296183]; SH3RF2 (IntAct/BioGRID) [PMID 25416956, 32296183]; SMARCB1 (IntAct/BioGRID) [PMID 27229929]; SMARCD1 (BioGRID) [PMID 32296183]; SMYD1 (IntAct/BioGRID) [PMID 25416956, 29892012, 31515488, 32296183]; SNRPB2 (IntAct/BioGRID) [PMID 25416956, 32296183]; SOX2 (IntAct/BioGRID) [PMID 35140242]; SP7 (IntAct/BioGRID) [PMID 35140242]; SUMO2 (IntAct/BioGRID) [PMID 25416956, 32296183]; SUMO3 (BioGRID) [PMID 32296183]; TARS2 (BioGRID) [PMID 32296183]; TBC1D30 (BioGRID) [PMID 32296183]; TBXT (IntAct/BioGRID) [PMID 35140242]; TCEA2 (BioGRID) [PMID 32296183]; TCEANC (BioGRID) [PMID 32296183]; TEAD4 (IntAct/BioGRID) [PMID 26871637, 32296183]; TLE5 (IntAct/BioGRID) [PMID 25416956, 32296183].
HOMEZ interacts with TLX1 (IntAct/BioGRID) [PMID 35140242]; TLX3 (IntAct/BioGRID) [PMID 35140242]; TRAF4 (IntAct/BioGRID) [PMID 25416956, 32296183]; TRIM25 (BioGRID) [PMID 29117863]; TSGA10IP (BioGRID) [PMID 32296183]; TXK (BioGRID) [PMID 32296183]; USF1 (BioGRID) [PMID 32296183]; VEZF1 (BioGRID) [PMID 32296183]; VPS9D1 (BioGRID) [PMID 32296183]; YWHAB (IntAct/BioGRID) [PMID 28514442, 33961781]; YWHAG (IntAct/BioGRID) [PMID 28514442, 33961781]; YWHAH (IntAct/BioGRID) [PMID 28514442, 33961781]; YWHAQ (IntAct/BioGRID) [PMID 28514442, 33961781]; YWHAZ (IntAct/BioGRID) [PMID 28514442, 33961781]; ZBTB2 (BioGRID) [PMID 33301849]; ZBTB25 (BioGRID) [PMID 32296183]; ZBTB7A (IntAct/BioGRID) [PMID 25416956]; ZMYM2 (BioGRID) [PMID 32891193]; ZMYND11 (IntAct) [PMID 35044719]; ZMYND19 (BioGRID) [PMID 32296183]; ZNF165 (BioGRID) [PMID 32296183]; ZNF250 (BioGRID) [PMID 32296183]; ZNF280C (BioGRID) [PMID 32296183]; ZNF35 (BioGRID) [PMID 32296183]; ZNF417 (BioGRID) [PMID 32296183].
HOMEZ interacts with ZNF580 (BioGRID) [PMID 32296183]; ZNF629 (BioGRID) [PMID 32296183]; ZNF688 (BioGRID) [PMID 26871637]; ZNF76 (BioGRID) [PMID 32296183]; ZNF785 (BioGRID) [PMID 26871637]; ZSCAN5B (BioGRID) [PMID 32296183].